# protein import into the intermembrane space via the disulfide relay system

Organism: Schizosaccharomyces pombe
Source: Gene Ontology annotations
Aspect: biological process
Evidence codes: ISO sequence orthology

The import of small cysteine-containing proteins from the cytosol across the outer mitochondrial membrane via the TOM complex driven by oxidative folding.

Genes annotated directly (2):
- erv1 (sulfhydryl oxidase): involved in, ISO
- mia40 (disulfide relay system thiol oxidase subunit Mia40): involved in, ISO

Identifier: GO:0160203
Synonyms: MIA pathway; mitochondrial disulfide relay system; mitochondrial intermembrane space assembly pathway
Parent terms: is a protein import into mitochondrial intermembrane space
